Gene list: GOBP_REGULATION_OF_FIBROBLAST_GROWTH_FACTOR_RECEPTOR_SIGNALING_PATHWAY
Species: Homo sapiens
Database: MSigDB 2026.2.Hs, GO biological process
Description: regulation of fibroblast growth factor receptor signaling pathway
Exact source: GO:0040036

Members (29):
LRIT3 MIR503 DSTYK MIR146A SULF1 SPRY3 NOG OTX2 SPRY4 THBS1 FGFBP3 SULF2 APLN FGF2 MIR1-1 CREB3L1 SPRY2 MIR424 ITGB1 GPC1 SHISA2 NPTN MIR149 SPRY1 MIR16-1
PRKD2 NRXN1 MIR573 SMOC2
